Organism: Homo sapiens
Source: Enrichr library Rummagene transcription factors
Set type: gene sets mined from supplementary tables of open-access papers
Resource: https://rummagene.com/

Genes (54):
NUCLEOLIN, SRM, EIF3B, HSPH1, KAT2B, EIF5AL1, RUVBL2, PPIF, TSPO, PHB1, MSH2, NSF, CCNB1, EIF5A, EFTUD2, DDX21, LDHA, HSP90AB3P, FKBP4, HSPA9, HSP90AB1, CCT3, HSPA1A, TRAP1, RRP9,
BRCA1, ENO1, HSP90AA1, MRPL3, EI24, LDHB, MGST1, HSP90AA4P, CDK4, NUTF2, HNRNPDL, HSPA8, METAP2, NOP56, SLPI, PFKM, RPS19, EPRS1, C1QBP, YWHAE, DNAJB1, HSPD1, HSPE1, NME1, POLR2F,
SCARB1, NPM1, APEX1, MNT

Gene list: PMC9174882-EMMM-14-e15816-s004.xlsx-MYC GeneSigs-MENSSEN MYC TARGETS MYC
Study: PMC9174882
